# regulation of B cell receptor signaling pathway

Organism: Sus scrofa
Source: Gene Ontology annotations
Aspect: biological process
Evidence codes: IBA biological aspect of ancestor; IEA electronic annotation

Any process that modulates the frequency, rate or extent of signaling pathways initiated by the cross-linking of an antigen receptor on a B cell.

Genes annotated directly (3):
- CD19 (CD19 molecule): involved in, IEA
- GCSAM (germinal center associated signaling and motility): involved in, IEA; IBA
- GCSAML (germinal center associated signaling and motility like): involved in, IEA

Further genes annotated to more specific terms (10):
- CD22 (CD22 molecule)
- CD5 (CD5 molecule)
- CD81 (CD81 molecule)
- GPS2 (G protein pathway suppressor 2)
- LOC100158069 (Fc receptor-like protein 3)
- LPXN (leupaxin)
- NFAM1 (NFAT activating protein with ITAM motif 1)
- PRKCH (protein kinase C eta)
- PTPN6 (protein tyrosine phosphatase non-receptor type 6)
- STAP1 (signal transducing adaptor family member 1)

Identifier: GO:0050855
Synonyms: regulation of B cell receptor signalling pathway; regulation of B lymphocyte receptor signaling pathway; regulation of B lymphocyte receptor signalling pathway; regulation of B-cell receptor signaling pathway; regulation of B-cell receptor signalling pathway; regulation of B-lymphocyte receptor signaling pathway
Parent terms: is a regulation of antigen receptor-mediated signaling pathway
Regulates: regulates B cell receptor signaling pathway
Child terms with annotated genes: negative regulation of B cell receptor signaling pathway (6); positive regulation of B cell receptor signaling pathway (4)
